WRKY27 binding targets (part 1 of 2)
Arabidopsis thaliana, Plant Cistrome DAP-seq (O'Malley et al. 2016)

Family: WRKY
Product: WRKY DNA-binding protein 27
GEO sample: GSM1925700
Assay: DAP-seq on PCR-amplified, unmethylated leaf genomic DNA
Peaks: 20476
Target rule: peak summit from 1,000 bp upstream to 200 bp downstream of the gene start

Genes with a peak near their start (6507):
AT3G24518, NRPB3, AT1G22651, AT4G32250, CHX16, AT1G04780, AT3G54530, RPB5E, CYP71B8, CYP96A5, AT2G39630, AT4G34270, SR1, AT2G18140, AT2G36600, SD1-29, HB18, AT3G44400, AT2G40995, GIL1, AT1G45240, AT3G12410, AT2G35208, AT1G58390, SUMO3,
MYB6, AT4G20160, NAXT1, AT3G53360, AT1G01471, AT5G59760, CAD6, Tudor1, FDM1, DWF5, OFP2, AT3G45190, AT4G18501, AT2G32220, AT4G03443, AT5G38900, AT1G55890, AT4G37030, SEF, DHAR2, LRX1, PHT1;3, AT2G21830, AT1G63290, AT3G23690,
AT2G13623, LYK4, AT1G28950, HR3, AT4G28420, IPP2, AT3G61010, AT1G31080, COPT5, CYP705A4, HRB1, AT3G14060, TOPP8, OFP8, AT1G11920, AT3G61770, AT3G13650, MGT5, AT5G66480, AT3G62160, AT4G23610, EXO70G1, AT3G57360, AT5G15265, AT4G12170,
AT5G54240, PUB18, AT1G13448, SGR9, AT3G01880, AT2G30060, RKD4, AT3G17140, AT1G21150, AT5G53110, AT3G03500, LCR21, HDK, AT1G21420, MES14, HIT1, AT2G10014, WRKY36, AT1G01440, AT4G16510, AT3G29785, CYP71B7, AT1G14518, AT3G53270, SAR1,
HDA7, AT4G23470, AT3G52950, AT1G76580, GPAT2, UBP16, AT1G14970, MAB1, AT1G55240, LigB, AT4G30640, AT1G35461, AT1G28910, AT5G56770, NPY5, AT1G53635, AUG5, SCN1, AT2G31335, AT5G66860, AT5G18150, AT3G12640, ACT12, AT3G49410, CM2,
AT1G72870, CYP709B3, AT5G05990, AT3G19660, ZFHD1, AT3G13594, RTFL1, OPCL1, KIPK, AT3G20530, AT1G26380, CYCB1;5, DREB2C, AT2G35380, CNGC3, AT3G07640, IRE, IMPA-2, AT1G69160, AT1G14650, FD3, AT2G45850, C/VIF1, MKK4, AT4G20920,
NHX5, AT3G45420, AT5G59490, AT2G22160, CNI1, AT5G11290, CYP79A3P, TBL30, AT1G26470, MYB64, AT4G09630, AT4G19220, AT1G76120, AT3G20730, AT1G16570, ECIP1, AT5G16375, RAV2, AT3G45830, AT4G04090, AT1G27480, AT1G18485, AT4G34280, AT4G01740, AT2G16595,
AT1G22200, AT4G21700, AT4G24265, AT5G54850, AT1G58055, AT5G05365, AT4G20840, NTM1, AT3G06950, AT4G03020, AT5G59930, ZIGA4, AT1G73920, PLL1, BT5, AT4G28460, MIR780, AT1G23560, AT5G05113, AT1G04171, SRF4, SCPL19, AT5G62550, CARA, AT1G02816,
MYB119, AT2G32030, EXO70H1, AT4G17250, HAT3, FLOT1, AT5G66340, AT1G53645, AT2G38250, AT4G02370, PRK1, AT3G45160, AT1G33600, AT1G48990, AT1G33830, AT5G27238, AT3G13310, HB17, AT5G51470, AT5G57230, AT3G30345, NBR1, GGT1, CYP705A12, AT3G33393,
AT5G46070, AT3G06750, AT1G48220, AT1G17910, EML1, OTP86, AT1G35365, SD2-5, LQY1, AT2G10260, ENODL22, AT4G18110, NUDT22, AT1G13605, AT1G13310, AT1G22040, PSI-P, AT4G19900, ROP9, AT4G24160, AT4G14815, AT2G35830, AT3G26240, AT1G03730, RKP,
AT2G40990, AT4G29035, AT1G05060, SDG38, RTFL11, ABCB12, AT4G24805, AT1G32950, CER4, RGLG2, AT1G04500, AT5G06560, EXL7, AT5G55055, AT2G25910, ARI16, AT2G01410, AT5G10695, AAP6, AT5G51830, VDAC3, AT1G50180, AT1G56120, CYP81K2, MES13,
GLU1, WRKY57, AGP16, AT5G16810, CSLA02, CNGC11, AT5G46320, AT4G27870, AT3G53600, AT1G77810, AT1G18390, AT2G24735, AT3G52330, TAS1A, GNL1, CEN2, AT2G45406, ACBP4, AT2G46915, CCX4, AT2G33920, BPM5, AT5G14460, AT3G59765, AT5G53050,
PAM68, DIN2, AT3G20390, AT1G62840, AT3G59150, AT5G47740, AT5G03870, RLP22, IRT1, AT2G21235, AT3G48240, RPS5B, AT5G46580, AT5G13400, CYP94B1, SIP1, AT3G27950, AT5G10400, GAMMA-H2AX, AT4G23330, GATA3, CYP705A6, ATGA2OX1, PIRL1, AT1G75710,
AT1G74448, GUT2, AT4G24070, LCR41, ZFP5, AT2G41835, AT2G31710, AT1G19210, CPK9, AT3G23160, AT1G51850, AT1G05550, AT5G47600, CYCT1;3, DOF4.4, mtHsc70-1, MLO14, TOR, TBL2, TIP1, SAG20, AT2G30032, AT4G19095, AT2G47380, AT2G31730,
APRL7, AT4G27850, CYP96A13, ATS2, FAMT, EMB3123, AT3G20820, AT1G60970, AT4G15053, AT4G25090, AT2G46620, QWRF9, AT1G23670, AT1G49032, PEX11C, AT5G66060, AT3G58950, AT5G61180, ATG2, ATECP31, AT3G20350, AT4G25170, PHT3;2, GLR2.5, XTH18,
RLP51, AT3G14470, AT3G59780, AT5G47950, AT2G43620, NEK5, AT4G03295, AT2G15780, LRL2, AT1G75210, RABH1e, AT2G40113, INT3, AT1G05960, AT5G40100, YUC9, UREG, AT3G46690, RNS2, AT1G28815, OPT6, AT3G13525, AT1G71710, AT2G27389, WRKY22,
AT5G16170, NIT3, WRKY19, PWP2, AUL1, QUA1, AT4G20770, AT2G19010, PUMP1, AT4G23090, HOL3, AT5G25470, MYB12, PLDDELTA, AT4G09780, AT3G04180, EXPA7, AT3G09750, AT1G13130, AT1G74440, AT5G07135, EMB2763, AT1G65481, GSTU22, AT3G55080,
AT5G42640, AT2G37780, AT4G18090, AT3G57958, AT5G59410, MIR169h, EMB1290, AT5G01870, AT2G37820, AT5G01732, AT1G29530, AT5G11730, AT3G21781, CER7, AT1G09935, AT1G64385, AT3G56030, AT3G10200, AT1G09160, AT4G26480, AT1G63580, AGC2-1, AT1G63660, J3, AT3G27870,
TUA4, AT2G16405, AT1G20300, AT5G44400, HLL, AT3G57460, DWF4, AT5G62260, AT3G26950, AT1G69150, AT3G25030, SIB2, AT2G21200, CKS, PnsL4, AT5G06120, SGP2, BAP2, AT2G15300, AT5G58787, WRKY20, RLK1, AT2G42110, CYP706A5, PAP6,
AT5G55100, CMPG2, AT5G62770, TI1, AT5G10460, AT3G12620, AT5G22690, HAOX1, AT1G16640, AT4G31000, PnsL2, AT3G06890, NAS2, AT3G44280, LECRKA4.2, MYB9, SAC8, LECRKA4.3, MYB2, AT3G25720, AT3G45330, AT3G43240, PSKR1, AT4G22430, TT8,
AT5G14080, FMO GS-OX5, AT5G41310, AT1G48950, AT1G55365, MES19, GOS11, AT3G60420, AT4G15670, AT1G15610, AT3G15930, AT1G21730, AT5G64830, AT3G50620, AT4G19520, AT2G28120, AT1G73610, AT5G01960, AT4G16475, AT3G49055, SAP5, AT1G19380, AT4G12090, ACI1, AT3G54790,
AT4G32924, HSP17.6A, AT3G16175, UBP1B, AT5G61370, AT2G36480, SERK5, SEC14, HAP6, LAC17, AT2G25250, AT5G62330, AT3G04320, AT1G23840, AT1G04360, AT3G45050, AT3G22275, DOF4.7, AT1G02410, AT5G67220, TAC1, emb2738, AT4G08895, AT5G41720, ATSTE14B,
AT5G25050, THX, AT5G53710, SNF4, AT3G11395, AT4G27654, AT4G28930, AT2G30530, AT5G67411, MTHFR1, AT1G14205, PG1, AT3G56390, CYP82C2, LPPepsilon1, AT1G06640, FUT5, AT5G54620, AT2G37440, AT5G40090, AT5G25440, AT3G29430, YLS9, AT5G65533, GSTU12,
AT2G36026, AT2G29995, AT3G46880, AT1G30860, AT1G72220, RLP1, AT3G33494, AT3G55050, AT3G06780, AT1G53163, AT3G09680, NRPD1B, AT3G45440, PMEI5, AT5G42860, AT2G34210, AN, AT3G55252, AT1G60670, AT3G50130, AT3G15251, AT5G54760, AT1G49000, SCPL49, AT5G24610,
AT5G56200, AT4G29780, AT3G25400, AT3G18580, AT4G19750, AT3G60270, PGSIP7, IQD18, AT3G58193, AT3G13845, AT2G32170, AT5G25625, AT4G25030, AT5G43520, AT5G42930, AT4G34380, PTAC18, MC1, AT1G76670, AT1G05575, AT3G57540, AT1G75870, AT5G64250, AT3G02250, AT1G30060,
AT5G15550, AT2G22220, AT1G73655, AT3G22510, hda17, AT3G59320, SHI, UXS4, bZIP75, FUT12, FRL1, AT4G29530, AT2G43760, CM3, AT1G17230, SCRL25, AT5G03360, CRCK1, AT2G23270, AT2G24300, AT5G15360, CYP71B23, CBF1, MEB2, AT2G46690,
TLP10, ARF1, SPY, AT2G17723, BGLU7, AT5G62660, AT4G32460, AT3G18620, NLA, DRIP1, AT5G39850, BXL1, AT5G58530, AT1G18290, AT5G42830, GSTF10, AT5G44065, AT2G15830, AT4G26770, ABCI12, AT5G11027, AT1G07728, AT5G57700, NAK, AT3G22690,
AT3G63360, AT1G06923, RUS3, AT5G51280, CBSX4, AT4G11930, AT3G59210, OVA1, HB-7, AT3G51530, AT3G57620, AT1G14180, AT5G46871, AT1G55152, AT4G11440, AT4G38480, BXL3, AT1G21080, AT5G55980, AT1G76350, SAUL1, AT2G13900, ABCB27, DGK4, AT2G07020,
AT5G08480, mMDH1, MOT1, AT1G02620, AT1G70209, AT1G66855, AT2G07180, AT1G67470, RHM1, AT1G44940, AT3G51450, AT5G19680, NUDT6, AT1G72590, ROPGEF4, AT3G27416, AT3G21352, AT1G60900, AT4G14450, AT5G23170, LUT1, AT2G42390, TAR1, AT1G48730, PGP10,
AT5G10570, AT5G42905, AT5G44900, AT4G08690, AT5G48465, AT3G13770, AT1G10000, emb1473, AT1G12760, DUT1, ZIP11, AT2G01740, AT3G45710, AT2G36110, AT1G77770, AT3G11920, AT5G48175, AT1G28740, AT1G10180, AT3G59020, AT1G71520, AT1G19430, MMD1, AT3G09960, GSTU3,
ULP1B, AT1G48970, AT4G08450, AT5G33330, AT5G62300, AT4G39830, AT5G45580, RBL6, AFP3, AT2G46380, PRX52, ABCB11, OASC, CSLB01, AT4G33060, AT5G60530, AT3G58720, AT5G37485, CYCD2;1, AT4G18900, NTT1, AT4G06536, ROF1, EMB2296, SEH,
AT3G01326, AT5G47250, UTR3, AT3G62330, AT1G14390, AT5G53486, HB25, AT4G31420, AT5G49780, AT2G45670, AT1G14550, AT5G03610, AT2G30650, AT5G62460, CBSX6, EDL3, AT1G68920, TRM3, AT3G24332, AT5G65620, PGSIP4, HAM2, PANK2, AT3G55160, AT4G19865,
AT4G22660, AT3G62840, GH9B17, AT5G44565, ABCG16, AT4G12060, REM1, AT1G28800, AT1G51805, AT3G04590, AT4G31930, AT1G61490, AT3G14890, AT4G39270, IMPA-5, AT4G14165, TRM24, AT3G51350, MKK8, AT3G33187, BHLH100, AT1G07310, AT5G05140, AT2G35540, VPS28-1,
AT3G01961, AT1G65500, J20, AT3G53235, AT1G69570, CAX5, AT5G01950, RLP30, RGF7, FUR1, MC2, AT1G12010, AT1G44740, TOM22-I, AT1G56460, FAS4, AT5G07940, AT5G43230, GLB1, HSP70T-2, AT4G27840, CRK20, AT1G35625, GL22, AT5G62620,
AT5G43401, AT1G16225, p24delta5, AT3G52170, AT2G44370, AT1G67310, WRKY50, AT1G14600, AT1G58060, AT2G24693, AT2G33390, AAP8, AT2G22241, PSY1R, AT1G28880, AT1G45236, AT3G28450, TTL3, AT1G47400, AT3G19615, AT3G10610, AT3G25960, scpl33, AT3G49830, AT4G25900,
AT5G52580, AT2G32240, AT1G06070, AT3G49370, AT4G05160, CAM9, AT2G39400, SERAT2;1, ERF1-3, PSK3, AT1G11925, CYP705A21, AT1G23790, AT5G02615, AT4G11020, AT5G49920, AT3G61400, AT1G29180, AT4G34550, MC6, XDH1, AT1G64850, AT1G21370, AT3G61680, CRK23,
AT1G71200, AT5G58750, SCRL20, AT2G14878, AT3G04890, AT5G16700, AT1G05950, AT4G00520, AT5G27510, RRP41L, ACO2, MNS3, AT3G26115, TRX5, AT3G30840, AT3G22410, AT1G19240, AT3G05730, AT4G24026, AT1G51320, SWI3A, GH3.3, AT1G53110, EIN2, AT3G63070,
AT5G53990, AT1G11572, AT3G62200, AT1G12160, AT1G12150, FBS3, AT1G78460, AT1G12070, AT2G35260, AT3G16700, AT3G06125, SP1L4, AT5G44575, AT1G69730, AT5G65910, STP1, AT5G37210, AT5G19700, AT3G60090, PYL3, CPK2, AT4G15150, AT1G32375, AT1G13840, AT3G09020,
GSA2, ILL3, MYB10, ILA, AT4G13110, AT1G09730, AT5G46780, AT3G05270, JAZ12, AT1G50920, AT2G27660, VGDH1, AT4G23970, AT5G25260, AT5G25860, AT2G14635, GK-1, AT3G07690, AT1G12211, MPK17, AT1G07470, MLH1, AKR4C10, AT5G18590, AT3G15120,
PROPEP4, AT2G42690, VRN5, ATCHX8, AT1G80520, SOT16, AT2G37190, RRS1, HAP8, CRR2, AT5G35735, RPM1, CPK31, AT4G15740, RTFL4, AT3G48440, AT2G45730, AT1G23830, AT2G18930, AT1G52710, AT5G41290, AT2G17033, AT1G63820, AT5G21900, SBT3.5,
AT3G17460, AT1G77655, MYB94, AT5G65920, AT3G60961, AT5G06330, AT4G20460, AT5G06540, AT5G58720, AT3G09060, CRK24, ELF4-L4, CPK5, AT3G43402, AT5G14495, AT1G26410, APT2, AT4G02480, HSP60, AT2G38646, ECT7, AT4G33290, AT1G03670, AT2G47150, ARSK1,
AT1G27330, AT2G20463, MTP11, AT5G06755, AT3G23370, AT5G54790, AT1G75620, HVA22G, AT2G35810, STZ, AT5G54170, AT4G20820, SAR3, AT1G70630, AT1G33610, RAP2.9, Nek7, NADP-ME4, AT4G17740, AT1G16100, AT5G51270, AT3G22030, AT3G29010, LOG1, AT5G52270,
AT2G29290, AT4G27050, AT1G24320, AT1G45242, MYB107, AT3G25600, AT1G14010, AT2G23530, AT1G78830, AT4G24840, CARB, CYP705A22, AT2G34620, AT4G10530, AT3G55735, CKB3, AT4G27400, RBK2, AT1G50730, AT2G33850, AT3G54580, AT5G14210, SMZ, AT3G11825, AT5G37480,
AT1G52460, CTF2A, AT2G02520, AT4G22620, AT5G38960, UPI, AT3G45690, SWI3C, AT1G55535, PHO2, AT5G40050, GMII, AT5G56369, AT1G69430, AT2G15327, ZPR4, PSK1, AT4G25680, AT4G17215, AT1G76220, AT5G17165, AT4G01925, WNK4, SHP2, HAT22,
AT4G28150, ALB1, AT5G62930, AT2G28200, ABCG30, AT1G30050, AT3G20270, UTR1, NAD-ME1, AT2G42780, PEPR1, CYN, AT3G47670, AT5G51800, AT5G46260, AZG1, IQD24, sks15, NEK4, AT3G59310, GRL, ROC2, AT5G52840, AT4G27280, APRL5,
RPT6A, AT5G63260, EXT4, AT1G21928, PDE149, AT5G66270, AT1G62010, AT2G39420, AT2G25482, AT1G55690, AT5G40080, PROT2, IDH-VI, EXO70F1, AT4G32765, AT5G23710, AT5G05330, AT2G33585, AT1G43680, AT1G49350, WNK8, AT2G32450, CYSB, AT2G42360, AT5G19172,
CYP77A4, AT5G43440, UGT84B1, G18F, AT1G13607, DAR7, AT1G67670, AT1G07070, AT5G15030, AT5G07980, CNBT1, AT1G23850, AT1G56415, TPS12, AT3G54200, TAF4B, AT5G10310, AT1G13470, AT4G24231, AT5G04840, NRPB10, TOP3A, NIT2, AT3G09050, AT1G29600,
AT3G14140, AT4G32380, SZF1, AT2G22088, AT5G44840, AT1G23120, AT4G16200, LOG2, AT2G45620, AT3G04700, AT5G40250, ETG1, PROPEP2, AT1G09220, AT3G12150, TCP14, HMG1, AT1G61353, AT5G11910, AT4G27480, AT1G64295, AT4G27700, CYT1, AT5G61490, NRT2.2,
TPPC, ZIP5, AT5G47190, AT1G65845, SK32, MCA2, AT5G04310, AGD13, AT5G07790, CXE20, AT4G36140, PARP2, AT5G15880, AT1G33430, AT1G05675, AT1G32020, ATL2, MUM2, AT3G46340, AT5G56960, AT1G49790, AT3G09010, AT2G34315, AT1G33340, AT3G06880,
NTMC2T5.2, MCM2, AT5G22680, AT1G28390, AT4G16355, AT2G41550, PAKRP1, AT4G34090, AT5G06580, ACLA-1, AT2G27310, HOL2, AT5G05230, AT4G36268, AT4G32100, AT4G34415, NFU1, AT1G11370, AT4G32360, AT3G12100, AT4G08580, FK, FLN2, AGP30, AT5G36920,
AT2G03250, AT4G22820, LCV3, STN7, AT1G20040, IAR4, AT5G62440, PERK10, AT4G11950, AT3G53170, CRK26, AT4G24290, AT1G62320, AT1G28930, UVR8, AT5G04750, AT3G13335, PSRP6, MIR778, AT3G19430, AL4, AT5G48657, PMEI1, ARPN, AT5G46130,
AT4G23490, BCA6, AT2G43720, CHI, AT3G58200, GMD1, AT2G24400, AT3G10415, AT1G26771, CDPK19, U2.2, AT2G03821, AT5G14700, IAA30, AT3G04545, AT3G07510, AT5G59350, AT1G24485, AT1G66910, AT1G59970, TOR1, NIP6;1, AT1G61610, AT1G51645, WAKL4,
AT5G05710, MIR395c, AT3G50764, RPS4, BGLU36, EMB2768, AT4G26470, AT2G17740, AT5G27970, RHS12, AT4G31320, AT4G27390, NAC082, BBX32, AT4G13500, BIN2, AT1G33475, HAP13, AT1G10652, AT5G55970, AT4G17910, CRK31, AT1G16020, AT5G10455, NOXY2,
UBP4, AT2G05752, OVA5, AT5G37490, AT5G61310, AT3G13610, AT1G77992, AT5G38250, AT1G28760, AT5G51620, MYB19, AT5G67410, AT4G01335, AT4G09690, AT2G01400, LOL2, AT4G18950, CYP721A1, AT2G03110, AT4G09770, KT1, AT3G60520, AT1G24330, AT1G45238, AT1G48640,
AT5G02680, SLD2, AT4G32960, AT1G67640, EDA36, AT1G21960, RALFL34, AT4G14780, AT2G30300, PE11, AT4G24420, AT1G02405, AT3G45850, AT5G48440, KTI1, SPI, ATSRL1, AT5G11140, AT3G27990, ABCB16, STOP1, AT1G15410, AT3G62530, NCS1, AT1G35537,
AT3G06220, JAZ1, AT4G31130, AT1G01115, AT3G60972, AT5G44920, KCO3, CRK19, AT4G01860, CRK37, AT1G11740, AT2G36210, AT3G20380, AT2G45590, AT2G47250, AtATG18a, AT1G02030, AT5G64540, AT4G11550, AT1G80250, DOF2, RPS1, AT1G06135, AT2G44390, AT2G02690,
FUS3, AT5G45760, AT5G40382, AT5G54820, HAC5, PTI1-4, AT3G45700, AT3G05725, AT4G34412, PGAZAT, RECA1, AT4G31136, PIP5K6, PP2-A6, ESP, AT5G02021, LEA14, RABH1d, WRKY53, HSFA8, AT1G67930, AT2G14160, CTC1, AT3G49320, ANT1,
SIGA, AT4G38260, AT5G55132, AT4G30490, AGL57, OXS2, AT3G01740, AT1G69000, AT1G16260, AT1G72640, AT1G07560, AT5G26180, TRM28, AT3G08620, ZF2, AT1G15420, AT3G53050, HIP1, AT1G43770, AT1G68220, FZR2, AT2G45500, RPL4, AT1G52530, AT3G25950,
AT1G33930, AT3G10290, AT5G05430, AT3G56410, AT4G17486, AT5G38212, CYP59, AT1G78620, AT5G60350, AT5G44910, AT3G05975, AT1G11500, AT4G14615, MGP1, AT5G17570, HAI2, AT1G05920, CMPG1, AT1G71080, AT3G47380, AT4G11790, AT3G22290, AT4G34880, GPP1, CKI1,
AT1G09250, AT1G67330, AT4G28340, AT4G16800, AT1G14990, AT5G53030, AT5G03700, AT5G41401, KAS III, AT4G13160, GAUT6, ANX1, AT5G57010, AT5G63080, AT1G65720, AT1G71530, ZAT11, RFC3, AT1G16445, AT5G47400, AT4G37250, HAE, AT3G21080, CDC6, AT3G27120,
AT1G29560, MIPS3, MYB61, AT4G21240, AT3G59470, AT5G03380, AT5G09710, GAPA-2, AT4G18815, DCL3, AT2G35790, ABCA6, NRPB8A, AT2G32340, AT2G29920, AT5G38890, AT3G13880, AT2G36255, CYP78A8, AT1G63830, AT1G07550, AT3G28630, AT5G02890, AGO5, AT1G04420,
AGP4, PLP5, AT1G30660, CYP705A2, ACX5, NAC004, AT1G59835, AT2G18770, AT5G65166, AT1G51250, NDT1, LRL3, AT2G47690, AT1G64680, AT5G47730, AT1G68650, AT3G46700, AT5G45440, ZIP8, AT5G14850, ATPC2, HLECRK, AT5G20045, AT2G41640, AT5G40348,
AT4G13530, CRCK3, AT4G13580, ATP3, AT1G28750, NF-YB12, AT5G42785, ZIP3, DEL1, NFD4, AT1G31220, PFA-DSP3, AT3G49200, AT4G09420, AT5G12120, TPS1, AT5G14020, AT5G01130, CB5-E, ABCB17, AT3G63233, AT1G23440, AT3G57310, AT3G54800, AT1G31175,
AT2G47210, AT1G61270, AT1G68945, AT5G04480, AT5G35604, FHY3, AT3G06680, UCP3, BCAT3, LOV1, LCR9, AT3G08910, NIMIN-2, CAM2, AT5G23989, AT1G04000, AT4G36210, AT3G61755, AT3G57630, AT3G12040, AT2G40920, AT5G44970, TBL23, OFP16, NRPB9A,
DRT101, AT1G50740, AT2G38550, AT3G18640, NANA, AT1G02490, AT4G00342, EMB3129, AT4G28920, AT5G52975, AT3G26440, LEJ1, SRF8, AT5G36925, AT3G17410, AT4G39838, AT1G59570, AT5G26912, AT3G17150, AT3G58960, AT5G38600, AT5G01070, DPMS1, nPAP, AT3G19690,
AT5G65950, AT5G05060, AT1G11185, AT4G04315, NPR4, AT3G55720, AT1G78780, LSF1, SAC3B, PIP3, PTAC15, AT4G29440, AT1G02610, AT1G10850, PRA1.G2, TT12, ORP4A, MYB31, AT3G61200, AT3G42970, ISI1, AT4G28450, AT3G27480, AT5G58660, AT1G04480,
AT2G46200, AT4G15545, AT2G15220, AT1G56180, DUF4, UGT76D1, AT1G52857, AT1G27921, AT4G22305, AT5G45660, AT4G32000, UGT88A1, AT1G77765, AGP11, AT1G55270, AT2G21160, BG1, AT1G66800, APM1, AT5G18210, XPO1B, AT5G23760, AT5G17970, AT1G61910, AT2G41170,
AT5G44660, AT1G04390, AT3G12502, WRR4, ASG5, AT2G36470, MLO15, AT1G36622, GS2, AT3G16117, SPP1, AT3G10310, GPAT3, AT3G18930, AT3G11640, AT3G48420, AT3G43950, SMP1, ARC5, COBL1, AT5G57000, GH9B6, AT4G03460, RHD3, NF-YC8,
AT3G09830, IBS1, AT2G44600, WNK7, AT1G58070, CBL7, AT5G47970, AT4G31985, AT5G65880, AT5G66330, AT1G18720, RD28, AT3G17080, AT1G63740, AT1G55980, KCS17, UNE2, AT4G26830, AT4G36197, AT1G13485, AT4G35720, AT5G44582, AT2G41990, AT4G39952, AT3G27630,
AT3G49190, TAS1C, AT4G31210, CYP71A18, AT1G65510, HCF107, SAG21, AT1G69250, AT3G22350, AT5G23900, AT1G72950, AT2G37140, AT2G29340, AT1G64840, AT5G11225, EMB2788, AT1G19025, ACBP5, AT5G26760, MLO7, AT1G53370, AT3G04220, AT5G39000, AT1G61370, AT3G24929,
AT1G30755, AT1G01540, EXO70H2, AT4G09880, AT5G63195, CAM3, AT3G48640, AT4G14810, RLP15, AT1G28940, AT1G24062, WRKY26, AT1G24090, AT4G03470, AT3G61840, AT3G01085, AT2G13550, AT5G12930, AT3G59570, AT3G58370, MEE44, AT3G63320, AT3G58196, AT5G19920, AT1G21326,
AT1G11655, GH9B16, SK13, AT2G44580, VSR4, AT3G61390, AMY1, CYP706A1, UGT84A1, CINV1, AT4G13550, GLP6, GLP4, AT5G38270, NOP10, NGA1, AT1G69790, AT3G15534, MIR173, AT1G64355, AT4G27620, CRK36, NAC101, WRKY8, LCR14,
PP2CG1, AT1G06330, ADR1, TPR15, AT4G10050, TH9, AT5G15940, NYE1, AT2G28940, UF3GT, AT5G51400, AT3G10760, SLP3, MIR829, AT1G02810, MLP-300B, AT1G11040, ZIP2, AT5G38020, AT4G14230, ZIP1, AT4G33560, AT3G01513, YSL3, CR4,
IPK1, TEJ, AT3G04732, AT1G08670, AT1G33590, AT3G06142, EMB3147, FTSH1, AUD1, AtIPCS2, AT5G58800, AT2G24130, AT5G35760, RSH1, AT5G06400, AT4G12270, AT1G01180, DIN9, FH19, MLO6, AT5G52750, AT5G42880, AT5G07150, TMKL1, PUX2,
AT4G33280, ERS, AT4G21920, CML37, RALFL27, AT1G16230, TAF2, AT5G39370, AT3G22910, PA200, AT4G39110, LCV2, AT2G14510, RLP20, AAT1, AT3G04310, AT1G29540, FKGP, AT5G24880, ELF4, AT3G51340, WRKY7, CDC45, AT5G11620, CSD2,
AT1G51790, AT1G34320, AT5G55350, AT3G13277, 2A6, RDUF1, AT5G39020, AT4G39230, MS2, AT2G43220, AT1G78915, AT3G57760, AT1G72210, AT3G13820, LBD32, CHX12, PHT1;2, CRR4, AT1G18335, SNL6, PPC1, ABCG43, AT2G40010, AT5G06660, AT5G54370,
AT2G02610, AT4G19645, DL1B, CID5, AT3G55700, RFO1, CIPK21, MAPKKK13, SNRK2.9, AT3G10915, AT1G53350, AT5G09880, AT3G19010, SS2, MIR862, AT1G14450, NIP2;1, AT1G14020, AT2G40205, AT3G50020, GPAT6, DFR, AT1G02420, AT4G01650, SmD3,
AT1G61710, VIK, CLV1, NIP5;1, AT3G01472, AT3G44700, AT2G02060, AT3G46140, AT5G45020, AT1G77330, AT1G63230, AT1G02475, UPS3, APC3, AT1G26420, LOH1, AT3G62120, AT5G44380, ROPGEF1, TPC1, AT3G18450, AT3G59730, AT1G71280, AT1G48080, MEE32,
ABCG24, AT3G50695, AT4G16050, AT5G40595, AT1G67920, ILL2, PnsB4, VAMP711, RFL1, IAA20, GSTF7, PPC2, AT3G20640, DIN4, CNGC15, CYCD3;1, AT2G47200, AT2G30560, CYP83A1, RLP14, AT5G24940, SCAR4, PP2-A12, MEE14, AT1G30870,
AT3G44180, AT5G23970, P4H2, AT5G05120, AT5G04320, AT1G05790, AGP6, AT1G23330, AT3G54150, TT10, AT5G56020, AT3G62850, AT1G15125, AT3G21755, RLP13, AT4G35110, AT2G42900, AT2G38255, AT5G45410, AT5G65925, AT1G80540, SK1, GLR2.1, AT5G40680, AT2G41810,
AT5G58020, AT5G14230, AT3G16712, NAC020, AT2G02061, AT5G51680, AT5G40275, SEN2, AT5G54150, CSN5A, ADF1, AT1G75163, AT2G44380, FLS4, WRKY42, AT2G04070, AT5G65980, AT5G37450, AT1G17610, RDH2, AT2G32380, EMB3137, AT2G30940, AT5G09800, AT1G07476,
RIN13, AT5G51160, HO4, AT5G38950, AGL92, RIN4, AT5G24080, AT3G18790, AT4G24780, AT4G22960, AT1G63420, AT3G15630, ATGLR1.2, AT5G03430, AT4G26880, ATG18D, AT2G04046, AT5G44470, AT1G80745, AT4G10500, AT3G45525, AT3G58310, GONST4, PLIM2b, TET4,
AT4G34420, APRR6, AT1G20410, AT3G23870, AT4G01380, AT4G16470, 4CL1, AAO3, AT4G11690, BHLH32, AT1G27170, LAC8, AT3G21338, AT5G48730, CES, AT1G68070, AT1G76970, AT5G27010, AT2G37680, FKF1, AT4G18465, AT3G57700, AT1G59910, AT1G65900, SYP131,
MAPKKK14, CRK38, WRKY55, AT2G21930, AT2G23900, MO1, GRP14, AT1G17010, CSLD5, RABG3d, AT5G42010, CYP81D5, AT2G22650, IDD2, AT5G14470, SCRL21, AT4G23620, AT4G09860, AT1G68845, ABCG1, AT2G04115, AT5G23490, PI4K GAMMA 4, Kin3, HEMG2,
AT5G36930, AT1G55460, CYP71A22, ABCC11, SUMO1, AT3G45673, AT5G36228, AT5G64541, AT5G40860, AT4G03290, ATB' GAMMA, AT5G12420, AT4G26340, AT-HF, GPX3, AT5G40590, AT4G00955, AT1G12620, AT2G14690, AT5G16720, BFT, AT5G55600, MIR166e, MAP65-2, LARP6a,
KOR2, AT4G01883, LURP1, AT5G54860, AT3G01230, AT2G22795, AT1G72855, rps15ab, BSK7, AT1G26390, CCS52A2, CYP705A1, AT5G40510, AT5G48760, AT5G60750, ABCD1, CCP3, AT3G57020, MYB80, SDN1, CDPK6, MEE47, AT1G71170, AT5G63830, AT5G43000,
CAT8, HDG7, AT2G30660, EXPB1, AT2G41790, AT1G76600, AT1G29730, PHS1, AT3G27930, ARI12, AT2G19460, ACLA-3, AT4G12500, AT1G73340, AT2G35900, PYD2, AT2G47550, AT5G67455, LCR37, AT3G10880, AT1G27890, AT2G04300, AT2G35250, AT1G77960, AT5G42460,
AT5G53910, AT3G27610, PMT6, HXK2, WRKY11, AT2G46160, CSLA10, AT5G63020, AT5G18370, AT4G17590, AT2G43390, AT3G44805, EXO70B2, AT4G22420, AT3G53810, SRD2, RAPTOR2, AT1G53120, AT2G31410, AT4G21580, BGLU5, AT1G10190, AT3G52580, AT3G12650, FMO GS-OX1,
AT4G23900, AT2G27780, AT1G11330, scpl29, AT1G61400, AT1G62290, TUB1, AT5G51730, AT3G53490, MIR157c, SULTR3;2, AT4G11000, ARI15, AT1G74750, PLA2-ALPHA, AT3G58940, CYP71B32, AT5G20950, MUB6, BZIP24, AT4G18840, AT5G59680, AT1G68400, AT1G02260, ILL1,
GL2, AT1G30016, RLP21, PUP12, AT5G51520, SDN2, AT1G03740, AT1G12938, INT4, EMB1687, AT1G32720, AT2G46150, AT2G38680, AT1G20030, AT5G06930, AT3G14520, RLP32, AT2G01300, AT3G28490, ACA.l, AT5G48830, LECRKA4.1, XLG1, AT4G38540, AT1G74370,
AT5G02050, AT3G60470, GTR1, AT3G48220, iPGAM2, AT2G28960, AT1G67120, AT5G66670, AT4G39560, BRM, PP2-A8, AT1G18420, PUP14, SAE1A, SKS6, SYP111, ANX2, AT3G55780, IMPA-7, AT3G58060, AT5G03495, RAC6, MYA1, AT3G42770, AT4G36510,
AT2G19700, HR4, AT3G50810, CAD1, PDV2, LCR63, AT1G50603, AT3G49540, AT1G50440, MYB58, AT1G56045, MIR169f, AT5G19300, PP2-A7, AT4G07965, AT5G44630, AT1G33710, DCP5, AT1G60420, PH1, BGAL16, AT5G13210, AT1G15090, WRKY41, AT4G32560,
UVH3, AT5G58784, AT1G61480, AT1G30160, WAKL5, AT3G14490, AT5G60720, AT3G23360, SNOR37-2, NS1, AT1G17860, AT3G59455, AT1G14200, AT2G21195, AT1G76370, AT1G09740, AT2G24960, AT1G61440, AT4G02210, EXO70E2, LPPepsilon2, CYP82C4, AT1G74280, AT1G12451, AT1G50060,
GIS2, PP2-B5, PAP25, AT5G64100, CHY1, CINV2, AT3G61280, AT1G75300, AT4G34730, AT5G52850, MIF3, UMAMIT37, AT1G35210, UXS3, AT1G67635, NAC094, AT5G52820, AT2G46850, MIR169e, BAM5, AT1G26270, FRS4, AT2G39530, CHX27, AT5G51300,
AT4G33160, AT4G34780, AT2G10537, AT5G50880, 3BETAHSD/D1, NTMC2T6.1, AT4G14819, DIP2, AT5G39365, AT3G61750, AT4G05310, AT2G05140, AT1G52720, AT4G26940, MIR168b, TPR10, AT5G43570, AT4G24550, AT4G01960, YSL7, AT2G25185, AT5G45490, AT4G10603, ERF9, AT1G12411,
SDH2-3, AT2G18670, GAPC2, AT5G10190, ckl4, MIM, WIP5, PLR1, AT1G03590, AT2G28450, KPL, ENODL9, AT1G63480, AT2G47890, APO2, AT1G70250, AT4G22810, AT4G33080, AT2G16270, AHP5, AT2G31130, AT2G44210, MYB96, AT3G60860, YDA,
AT4G30600, NdhM, AT3G07590, AT3G11385, AT2G21040, NRP1, AT5G15260, AT4G11860, AT4G14370, AT1G72790, AT4G08691, LUT2, AT3G30390, AT5G37040, A/N-InvD, AT4G19970, AGP26, AT5G03880, AT5G22540, AT2G02570, AT5G25630, AT2G26370, CRK2, AT4G35360, IRE1A,
AT5G32450, AT4G03965, CBP60G, NPL41, AT2G43150, ABIL1, AT1G33230, DEG10, AT3G55410, TIP4;1, TSPO, AGD4, AT2G40400, AT3G44955, AT4G36945, AT5G28690, SARD1, CYP705A32, AT3G24840, NF-YC7, AT3G03272, AT3G47550, AT3G28810, PHB3, AT1G49030,
AT1G55450, AT3G25840, AT5G58790, PUB43, PYRB, PUX3, LRB1, AT1G66920, AT3G25715, AT4G19006, AT3G22057, AT4G11900, AT5G45000, AT1G35430, AT4G25740, TTL4, ERF2, AT4G12600, AT4G13330, AT1G15045, AT2G20453, RL5, AT5G13970, AT2G18010, SS3,
LHCB3, AT1G52870, AT4G33830, AT1G23520, RLP44, AT1G28860, STP4, AT4G10895, AT2G34330, TRM18, AT1G24148, PRP40C, UMAMIT40, AT3G02270, AT3G46170, AT4G37710, AT1G23590, PGIP1, HB32, AT1G54890, AT5G20550, AT2G33940, AT2G30840, AT1G22570, AT3G61389,
RHF1A, AT5G25422, AT5G03580, CNX5, AT3G09510, AT2G25260, CYP86A4, AT1G67820, AT3G48450, AT3G50010, HDG10, AT5G16800, ARFD1B, AT5G58610, AT4G24920, AT4G39280, AT2G47485, AT3G47830, LPAT4, SCRL8, AT5G46520, LKP2, AT4G36120, AT2G12290, AT3G62580,
ASG7, AT2G24620, TPP, FRO3, FLS5, AT5G01970, AT2G33890, ABCA7, WDR5b, AT3G01830, emb1967, POB1, PLAT1, PAPS3, BSK4, AT4G08960, ACR12, MYB23, AT4G34150, AT5G60400, AT3G60290, AT3G46480, AT4G22235, AT1G25390, AT5G44820,
PI-4KBETA1, AT5G65440, AT2G42700, CYP86A2, AT1G26650, AT5G18630, AT2G21850, AT5G41100, AT2G03690, AT3G57960, MSL4, AT4G38820, AT4G37700, CAX1, AT1G79390, AT1G60010, scpl6, LCR36, AT3G14030, AT1G63850, AT5G03390, XT2, AT1G26200, ABCG37, AT1G73325,
Fh5, SYP32, AT5G10605, AT5G10560, LEA, AT1G04540, AT5G02670, CBL1, AT3G22160, SYN1, CRK18, AT3G29375, AT4G25580, AT2G04680, AT3G01270, CYP83B1, AT3G43890, LIP1, AT3G19790, AT1G54445, AT1G30925, AT1G69660, PGSIP1, AT4G00700, ISU1,
MIR399a, LSMT-L, SPP, CAF1a, AT5G54700, AT4G34480, AT5G47940, AT3G45080, AT5G50423, PRD3, AT3G45390, AT1G53330, AT3G50180, AT1G24240, MIR839, AT5G37351, AT5G09876, CYP71B14, AT3G26860, AT4G40070, PROPEP1, GAMT2, AT5G32440, AT5G19850, MSI1,
AT3G50900, AT1G11490, AT1G27350, BAG7, AT3G59800, AT1G11300, RUB1, AT5G06190, UGT76C1, GA2OX4, AT3G09490, AT5G25870, AT3G03680, AT2G35640, NPR1, GB1, SSP, AT1G49310, AT1G28690, MPK20, AT2G33793, AT5G67490, NARA5, AT5G11640, AT2G22280,
AT5G59990, ATOBGM, AT2G30220, AT1G69760, AT3G10790, AT5G60270, VPS45, PYL1, LCR22, SARA1A, TWD1, AT1G28810, MIR870, CDL1, FRD3, AT5G60470, AT4G28350, AT2G34810, AT4G26375, AT4G38060, ckl12, MEE62, MAP65-4, FH4, BTI1,
AT3G23390, CLE18, AT3G28510, AT5G01710, ZAR1, AT1G51890, AT2G15730, GolS4, AT1G34392, ATHAL3B, GH9B1, AT5G18661, GFAT, AT5G12060, AT3G06610, DAR4, SPS1F, AT3G59190, OBE1, AT5G42330, PP2CA, AT1G36970, CYCD3;3, AT1G70944, ENODL6,
AT3G60540, AT1G48200, MIR169j, RALFL21, AT2G43371, AT5G04760, GLYI8, MEE39, AT3G15357, AT2G16592, IQD23, AT3G51440, ANN5, GRF8, AT5G34829, VMA10, AT1G25682, AT3G61800, AT3G04760, DFO, LPA1, AT1G70990, AT3G48400, CB5-A, AT3G53080,
AT1G10050, BPEp, AT3G15548, IDD1, AK-HSDH II, PER4, GSTU11, AT5G35732, AT3G28570, PIP5K9, AT4G26120, AT5G41860, CYP71B24, AT5G28160, AT1G24440, AT4G15070, BLH5, AT3G54520, ALPHA DOX2, AT1G56085, GH9B5, AT4G02540, TSB2, PDE331, AT3G01202,
GCL2, AT5G64400, AT4G09120, LYM3, AT5G08460, AT2G43745, AT1G18680, AT1G76550, AT5G61990, AT2G31862, AT1G25460, AT1G69190, AT2G38823, CYSC1, PLL2, AT1G76070, AT3G17152, MEA, AT2G21480, ATN1, SNAP33, CZF1, AT5G26220, SEC1B, AT2G18940,
ABCG19, TFL1, AT3G15760, AT5G14980, AT5G25010, AT5G59330, AT5G59500, AGD8, AT3G20430, AT5G20030, AT1G27690, DDI1, AAC2, ERD1, AT2G33630, AT2G39500, AT5G58330, AT2G07760, AT5G46510, MRPL11, AT5G55830, SCL13, AT3G45900, ATE1, AT1G24430,
EDA21, AT3G31051, AT2G36440, AT5G40980, AT5G51950, AT3G29431, AT1G28870, GSTU5, MGH3, AT5G35560, MEKK3, HA1, AT3G17225, ABCG33, AT3G47100, AT1G68140, AT3G30456, AT1G59865, AT5G55150, AT4G16835, AT2G22426, AT1G49610, AT1G62225, AT1G05085, AT2G17043,
AT5G28040, RLP38, ML2, AT1G51270, AT5G01445, AT1G02590, PSAD-2, AT4G18030, ARLA1B, CXE13, AT2G28625, AT5G39090, AT4G02200, AT1G48490, AT5G03600, CDPMEK, AT1G28720, MKS1, AT3G01400, FAH1, AT5G46874, NUC-L2, SDR3, HIPL2, CWLP,
AT3G45410, AT5G25920, AT5G60280, AT1G74300, AT5G45840, sks11, MSRB9, AT4G18670, AT5G50130, AT3G51220, EXPA13, AT1G80290, AT1G79570, AT3G60780, GOX2, AT1G77290, ARFA1E, AT5G41940, AT3G19560, NUDT9, AT3G43420, AT4G03945, RLP56, PR-1-LIKE, AT3G49820,
AT1G21281, AT1G53625, NAC052, AT2G14900, AT3G57350, AT1G53660, AT1G75460, AT5G57960, AT1G05894, AT3G45310, NAC001, AT3G48205, CYP71A14, AT5G44730, PUM8, EMB976, PHT1;1, AT2G35615, NPC3, LPAT5, ERO1, AT1G63860, AT1G24420, AT3G11745, GNA1,
AT1G32763, AT2G33910, AT1G23720, AT1G13540, AT2G25735, AT1G54355, RAD9, AT1G73970, AT5G18500, AT1G69350, AT4G20080, NAC070, AT3G13240, AT4G15700, AT4G39630, AT5G28310, PROPEP3, AT2G41090, AT5G55056, AT1G24230, AT2G36700, AT5G57500, AT5G28320, RLP27, RDR2,
USP, GLB3, Phox3, CLE13, AT3G62810, CCOAMT, AT2G39540, AT2G31018, AT3G62780, AT2G43600, ARF8, AT3G48209, RR10, AT1G13530, RPL10B, AT5G63200, ADF11, POLA2, AT2G20830, HINT4, AT5G62150, AT1G21000, TYRDC, AT2G28507, CRR22,
RPL12-C, LOG3, AT2G23820, GLP9, AT1G69550, AT1G67035, AT5G07315, AT4G30660, AT2G35680, AT2G36330, LOG5, AT2G28770, AT1G55440, AT4G10220, AT4G19370, BLH11, PSBW, AT3G45040, SUR1, AT1G63560, AT1G74790, PGR5-LIKE A, CLE6, AT2G28080, RLP46,
AT3G08600, AT1G27150, MYB98, AT1G61450, AT2G27610, AT1G20640, AT5G11220, GAMMA CAL1, HIT3, AT2G19050, SQD2, AT4G33590, AT1G48570, CRCK2, AT1G22520, RLP9, AT4G26380, AT2G29220, MIR860, AT5G22890, AT1G15030, AT5G57747, AT3G51210, AT3G55677, AT1G30757,
EDE1, AT5G08450, AT1G62270, TTA1, AT5G55460, AT2G32710, AT4G23515, AT5G55131, AT5G66910, AT3G28780, NTMC2T4, MIR837, PDF1.5, AT3G01920, RABA6b, NUDT4, AT3G45530, AT3G63240, AT3G57062, CASP4, Tic32-IVa, AT3G58600, AT1G32700, DUF6, LEA3,
SDR5, NOP56, AT5G49525, KT2/3, AT3G51075, RAP2.10, emb2746, BBX15, SK 11, DCL1, AT3G51950, GATA6, SCPL15, CHX2, AT4G09775, SULTR3;1, AT5G58340, SOFL1, AT1G19230, AT4G22280, AT5G11500, VTE1, AT2G28755, AT3G51330, TOP1BETA,
XGD1, AT3G05390, AT5G50840, AT4G31760, At17.1, AT4G29770, APC2, UGT87A2, CRLK2, SOL1, USPL1, AT2G30310, AT5G50000, AT1G79600, AT3G01327, MIR169n, AT5G13360, AT5G05300, AT3G59300, AT3G29075, AT4G15270, AT4G20000, GATA13, AT5G63085, LTP12,
AT2G33170, SULTR3;5, RbcX1, LCR82, scpl26, AT1G21520, AT5G10830, AT5G03710, MIR166d, AT5G49990, PLDGAMMA1, AT2G07362, RALFL30, AT1G07160, AT3G07030, AT5G25080, SVL2, AT5G41170, AT1G19880, MSL6, AT4G36390, AT4G32378, AT3G13630, AT1G53325, CHX9,
AT2G29600, WRKY28, BSU1, AT1G32470, AT2G34250, AT3G48180, RHS19, AT5G42740, NUDT20, AT5G51880, AT3G09330, AT1G44920, TRFL6, AT3G54190, AT4G02410, SPL1, AT1G68180, Cand6, LAC10, AT3G62988, AT3G50160, AT1G67325, ATCSA-1, AT2G19130, AT1G36060,
AT4G20830, D2HGDH, AT1G26170, AT1G48330, CHR1, AT1G28510, AT5G57750, PP2C74, CRL2, TBL21, AT5G43260, AT4G32105, CEL3, HEME1, AT3G03280, FOLK, AT1G34750, AT5G51590, AT1G65850, AT2G18420, AT3G46370, PPD5, TRX2, AT1G29740, AT2G32295,
LCR85, MYB25, AT5G44290, RSH4, AT5G01110, SULTR1;1, WRKY33, ABCG41, AT4G00893, AT4G14905, TRX z, AT3G01850, HEB1, AT3G10195, AT2G14830, AT3G22530, MUR4, RBP1, AT4G08370, AT1G17640, AT3G09860, AT3G02700, WVD2, PRR2, AT3G19800,
AT3G44980, AT1G52000, AT1G01170, AT2G34930, RAP2.7, AT3G57640, AT1G70550, AT5G06940, AT3G26370, AT1G34050, AT4G27810, KCS4, CRK3, AT1G24200, AT5G59170, AT1G70949, EXPA14, DRD1, AT5G14860, CES101, AT1G54420, AT3G32047, AT2G19060, AT1G26130, AT4G17660,
AT3G15420, AT5G48740, AT5G63500, CRK34, AT1G32570, AT4G11940, AT2G41710, VAMP713, AT1G02360, PAP7, ETFQO, AT3G49400, HRD, EDA18, sks9, DHDPS2, AT1G05980, FCLY, AT1G74990, EFR, AT4G02650, AT5G48650, AT1G24250, RLP52, AT1G64890,
AT5G25030, LpxD1, EDA24, AT1G34150, AT1G67430, ADK1, TRM10, AT1G26515, CYCD4;1, AT4G38550, AT3G25990, CYSD2, AT2G25100, AT4G32800, LAG13, AT1G51620, SPD1, AT2G20350, AGL38, DGK2, AT5G66500, AT5G25450, CHR17, AT4G36660, IWS1
